Phenotype: Rectal duplication
Species: Homo sapiens
Database: Human Phenotype Ontology gene annotations
Description: A developmental anomaly characterized by an additional rectum that is typically lined with intestinal mucosa with one or more cell types of the gastrointestinal tract overlying submucosa and smooth muscle layer.
Identifier: HP:6000336
Parent terms: is a Abnormal rectum morphology

Genes with this phenotype in their diseases (1):
- MNX1 (motor neuron and pancreas homeobox 1): Currarino syndrome (ORPHA:1552, occasional)
